Organism: Canis lupus familiaris
Source: Gene Ontology annotations
Aspect: cellular component
Evidence codes: IEA electronic annotation

Genes annotated directly: located in, IEA (16):
ABCB6, ATP13A2, CD63, CHMP1A, CHMP2A, CHMP2B, CHMP3, CHMP4A, CHMP4C, CHMP7, LAPTM4B, NSG1, PMEL, RAB27A, SLC9A8, SORL1

GO term: multivesicular body membrane
The lipid bilayer surrounding a multivesicular body.
Identifier: GO:0032585
Synonyms: multivesicular endosome membrane; MVB membrane; MVE membrane
Parent terms: is a late endosome membrane; part of multivesicular body
